Organism: Homo sapiens
Source: miEAA, HMDD precursor

microRNAs (60):
hsa-let-7i, hsa-mir-1-1, hsa-mir-1-2, hsa-mir-106b, hsa-mir-122, hsa-mir-126, hsa-mir-130a, hsa-mir-134, hsa-mir-142, hsa-mir-144, hsa-mir-145, hsa-mir-146a, hsa-mir-149, hsa-mir-154, hsa-mir-155, hsa-mir-15b, hsa-mir-17, hsa-mir-181a-2, hsa-mir-18a, hsa-mir-196a-2, hsa-mir-197, hsa-mir-198, hsa-mir-206, hsa-mir-208a, hsa-mir-21,
hsa-mir-214, hsa-mir-22, hsa-mir-221, hsa-mir-222, hsa-mir-223, hsa-mir-224, hsa-mir-23a, hsa-mir-25, hsa-mir-2909, hsa-mir-31, hsa-mir-339, hsa-mir-33a, hsa-mir-340, hsa-mir-34a, hsa-mir-361, hsa-mir-370, hsa-mir-383, hsa-mir-423, hsa-mir-4513, hsa-mir-451a, hsa-mir-454, hsa-mir-486-1, hsa-mir-499a, hsa-mir-503, hsa-mir-526b,
hsa-mir-545, hsa-mir-574, hsa-mir-585, hsa-mir-616, hsa-mir-624, hsa-mir-765, hsa-mir-92a-1, hsa-mir-92a-2, hsa-mir-939, hsa-mir-98

microRNA set: Coronary Artery Disease
